decreased tongue size
Mus musculus (genes given as human orthologs), Harmonizome dataset MGI Mouse Phenotype Associations 2023

Set type: phenotype
Association: gene-phenotype associations from phenotyping studies of knockout mice
Measurement: association by various assays depending on phenotype

Genes (14):
TMEM107 IFT27 DPP9 CILK1 WNT5A CACNA1S MET RSPO2 SIX1 TGFBR3 SATB2 RPGRIP1L EHBP1L1 BNC2
